# Viral_Lee05_14genes

Organism: Homo sapiens
Source: GeneSigDB
Tissue: Viral
Study organism: Human
Platform: Custom cDNA Array
Source paper: PMID 15779089, Table11

TABLE 1. mRNAs of Cellular Genes Modulated 3-fold or Greater by the IE1 Protein

Genes (14):
COL11A1, CRYAB, EPHA2, EZR, GFAP, MAPK6, PDIA4, PLAU, PPP1R12A, SNRPA1, STIP1, THBS1, TM4SF1, TP53
